Organism: Bos taurus
Source: Gene Ontology annotations
Aspect: biological process
Evidence codes: IEA electronic annotation

Genes annotated directly (2):
- DLL1 (delta like canonical Notch ligand 1): involved in, IEA
- KIF14 (kinesin family member 14): involved in, IEA

GO term: cerebellar Purkinje cell layer structural organization
The process that contributes to the act of creating the structural organization of the cerebellar Purkinje cell layer. This process pertains to the physical shaping of a rudimentary structure. The Purkinje cell layer lies just underneath the molecular layer of the cerebellar cortex. It contains the neuronal cell bodies of the Purkinje cells that are arranged side by side in a single layer. Candelabrum interneurons are vertically oriented between the Purkinje cells. Purkinje neurons are inhibitory and provide the output of the cerebellar cortex through axons that project into the white matter. Extensive dendritic trees from the Purkinje cells extend upward in a single plane into the molecular layer where they synapse with parallel fibers of granule cells.
Identifier: GO:0021693
Synonyms: cerebellar Purkinje cell layer structural organisation
Parent terms: is a anatomical structure arrangement; part of cerebellar Purkinje cell layer morphogenesis; part of cerebellar cortex structural organization
